PKIA (Homo sapiens): relations recorded in curated interaction databases

PKIA interacts with AGFG1 (HPRD) [PMID 8805303]; APP (IntAct) [PMID 21527912]; CASP6 (IntAct/BioGRID) [PMID 32296183]; DYNLL1 (BIND/IntAct/BioGRID/HPRD) [PMID 11978406, 32296183]; DYNLL2 (IntAct/BioGRID) [PMID 32296183]; EGFR (HPRD) [PMID 2434500]; HERC2 (BioGRID) [PMID 25476789]; JUNB (IntAct/BioGRID) [PMID 20195357]; MAX (BIND) [PMID 12808131]; MRNIP (IntAct/BioGRID) [PMID 32296183]; PASK (IntAct) [PMID 21418524]; PRC1 (IntAct/BioGRID) [PMID 32296183]; PRKACA (BIND/IntAct/BioGRID/HPRD) [PMID 8027074, 14998327, 32707033, 35271311]; PRKACB (IntAct/BioGRID/HPRD) [PMID 12798691, 32296183]; PRKX (HPRD) [PMID 10026146]; RAB13 (IntAct) [PMID 15096524]; RAN (IntAct/DIP) [PMID 20972448]; TAF1 (BIND) [PMID 12808131]; VASP (IntAct) [PMID 8836115]; XPO1 (IntAct/BioGRID) [PMID 20485264, 22833565, 29666234, 31021318].